Phenotype: absent follicular B cells
Species: Mus musculus
Database: Mouse Genome Informatics, Mammalian Phenotype annotations of single-gene genotypes
Description: absence of resting mature B cells with distinct phenotypic characteristics (CD23-positive, CD21-positive) found typically in the B cell follicle region of the spleen and lymph nodes
Identifier: MP:0008175
Synonyms: absent FOB cell
Parent terms: is a decreased follicular B cell number

Genes whose perturbation gives this phenotype (2):
- Pgm3 (phosphoglucomutase 3): Pgm3<mld1>/Pgm3<mld1> PMID:17548465; Pgm3<Gt(W037B08)Wrst>/Pgm3<mld1> PMID:17548465
- Atp11c (ATPase, class VI, type 11C): Atp11c<m1Btlr>/Y PMID:21423172
